Organism: Schizosaccharomyces pombe
Source: Gene Ontology annotations
Aspect: molecular function
Evidence codes: EXP inferred from experiment; IBA biological aspect of ancestor; IEA electronic annotation; IMP mutant phenotype

Genes annotated directly (2):
- pma2 (P3-type proton ATPase Pma2): enables, IMP PMID:1833395; IEA; IBA
- pma1 (P3-type proton ATPase Pma1): enables, IMP (happens during cellular response to glucose stimulus) PMID:1396704; IMP PMID:1833395; EXP PMID:20829365; EXP PMID:40484900; 2 more

Further genes annotated to more specific terms (1):
- cta3 (P-type calcium transport ATPase Cta3)

GO term: P-type proton-exporting transporter activity
Enables the transfer of protons from one side of a membrane to the other according to the reaction: ATP + H2O + H+(in) = ADP + phosphate + H+(out). These transporters use a phosphorylative mechanism, which have a phosphorylated intermediate state during the ion transport cycle.
Identifier: GO:0008553
Synonyms: hydrogen exporting ATPase activity, phosphorylative mechanism; proton-transporting ATPase activity
Parent terms: is a proton transmembrane transporter activity; is a P-type ion transporter activity; is a ATPase-coupled monoatomic cation transmembrane transporter activity
Child terms with annotated genes: P-type potassium:proton transporter activity (1)
